# cysteine desulfurase activity

Organism: Saccharomyces cerevisiae S288C
Source: Gene Ontology annotations
Aspect: molecular function
Evidence codes: IBA biological aspect of ancestor; IDA direct assay; IEA electronic annotation; NAS non-traceable author statement

Catalysis of the reaction: L-cysteine + [enzyme]-cysteine = L-alanine + [enzyme]-S-sulfanylcysteine.

Genes annotated directly (2):
- ISD11 (Isd11p): contributes to, IDA (has input NFS1) PMID:24045011
- NFS1 (cysteine desulfurase): enables, IDA PMID:12065597; IDA PMID:15220327; IEA; IBA

Complexes and other annotated entities (1):
- Mitochondrial NIAUFX iron-sulfur cluster assembly complex: enables, NAS PMID:24045011

Identifier: GO:0031071
Parent terms: is a sulfurtransferase activity
